# Microglial cell, Brain, Brain cancer

Organism: Mus musculus
Source: CellMarker 2.0
Tissue: Brain
Condition: Brain cancer

Marker genes (5):
- Cx3cr1 (C-X3-C motif chemokine receptor 1): experiment (PMID 35413115); review (PMID 34539650)
- Gpr34 (G protein-coupled receptor 34): experiment (PMID 35413115)
- P2ry12 (purinergic receptor P2Y, G-protein coupled 12): review (PMID 34539650)
- Sall1 (spalt like transcription factor 1): review (PMID 34539650)
- Tmem119 (transmembrane protein 119): experiment (PMID 35413115); review (PMID 34539650)

Cell Ontology: CL:0000129
Papers: TAMs in Brain Metastasis: Molecular Signatures in Mouse and Man. Frontiers in immunology 2021 (PMID 34539650) | Circadian Regulator CLOCK Drives Immunosuppression in Glioblastoma. Cancer immunology research 2022 (PMID 35413115)
